positive regulation of gliogenesis
Homo sapiens, Harmonizome dataset GO Biological Process Annotations 2023

Any process that activates or increases the frequency, rate or extent of gliogenesis, the formation of mature glia. (Gene Ontology, GO_0014015)

Link: http://amigo.geneontology.org/amigo/term/GO_0014015
Set type: biological process
Association: gene-biological process associations from curated gene annotations
Measurement: association by literature curation

Genes (7):
- TNF (tumor necrosis factor)
- IL1B (interleukin 1 beta)
- PRKCH (protein kinase C eta)
- SOX8 (SRY-box transcription factor 8)
- LRP2 (LDL receptor related protein 2)
- IL6 (interleukin 6)
- PRKCI (protein kinase C iota)
